Compound: Auraptene
Species: Homo sapiens
Database: DSigDB
Evidence: PubChem bioassay activity

Targets (2):
- KCNK3 (potassium two pore domain channel subfamily K member 3)
- KCNK9 (potassium two pore domain channel subfamily K member 9)
